Organism: Mus musculus
Source: Gene Ontology annotations
Aspect: molecular function
Evidence codes: EXP inferred from experiment; IBA biological aspect of ancestor; IEA electronic annotation; ISO sequence orthology; ISS sequence or structural similarity

Genes annotated directly (5):
- Prmt1 (protein arginine N-methyltransferase 1): enables, EXP PMID:15327772; ISO; ISS; IBA; 1 more
- Prmt3 (protein arginine N-methyltransferase 3): enables, ISS; ISO; IEA
- Prmt6 (protein arginine N-methyltransferase 6): enables, ISS; IEA; ISO
- Prmt7 (protein arginine N-methyltransferase 7): enables, IEA; ISS; ISO
- Prmt8 (protein arginine N-methyltransferase 8): enables, ISS; IBA; IEA; ISO

GO term: protein-arginine omega-N monomethyltransferase activity
Catalysis of the addition of a methyl group to either of the unmethylated terminal nitrogen atoms (also called omega nitrogen) in peptidyl-arginine to form an omega-N-G-monomethylated arginine residue. The reaction is S-adenosyl-L-methionine + [protein]-L-arginine = S-adenosyl-L-homocysteine + [protein]-Nomega-methyl-L-arginine.
Identifier: GO:0035241
Synonyms: protein arginine omega-N monomethylase activity
Parent terms: is a protein-arginine N-methyltransferase activity
